Organism: Drosophila melanogaster
Source: Alliance of Genome Resources disease annotations
Evidence codes: IEA electronic annotation

Associated genes (1):
- ple (pale): implicated via orthology, IEA based on TH (Hsa), Th (Mmu)

Disease: autosomal recessive Segawa syndrome
A dystonia that is characterized by onset in infancy of dopa-responsive dystonia and that has material basis in homozygous or compound heterozygous mutation in the tyrosine hydroxylase gene (TH) on chromosome 11p15.
Identifier: DOID:0051059
Synonyms: autosomal recessive DOPA-responsive dystonia; Dystonia, Dopa-Responsive, With Or Without Hyperphenylalaninemia, Autosomal Recessive; infantile parkinsonism, autosomal recessive; Segawa Syndrome, Autosomal Recessive; TH-deficient dopa-responsive dystonia; TH-deficient DRD
Parent terms: is a autosomal recessive disease; is a dystonia
